Organism: Bos taurus
Source: Gene Ontology annotations
Aspect: cellular component
Evidence codes: IBA biological aspect of ancestor; IEA electronic annotation; ISS sequence or structural similarity

Genes annotated directly (9):
- RNF128 (ring finger protein 128): located in, IEA | is active in, IBA
- MYO5A (myosin VA): colocalizes with, IEA
- STK11 (serine/threonine kinase 11): is active in, IEA
- RAB7B (RAB7B, member RAS oncogene family): is active in, IBA | located in, ISS; IEA
- MAPKAP1 (MAPK associated protein 1): is active in, ISS; IEA
- TMEM163 (transmembrane protein 163): is active in, IEA
- MFSD12 (major facilitator superfamily domain containing 12): part of, IEA
- AXIN1 (axin 1): is active in, IEA
- ELAPOR1 (endosome-lysosome associated apoptosis and autophagy regulator 1): colocalizes with, IEA

Genes annotated directly: located in, IEA; ISS (4):
- CXCR4 (C-X-C motif chemokine receptor 4)
- IFNAR1 (interferon alpha and beta receptor subunit 1)
- KCMF1 (potassium channel modulatory factor 1)
- PSAP (prosaposin)

Genes annotated directly: located in, IEA (87):
A0AAA9T8B8, A0AAA9TZ89, A0AAA9TZG1, A0ABI0NTC0, ABCA3, ABCA5, ANKRD13B, APOA5, ASTN2, ATG9A, ATP7A, ATP7B, ATP9A, BAIAP3, BLTP3A, CD74, CHMP3, CLCN3, CTSS, DENND10, DERL1, DERL2, DYSF, EXOC8, F2R,
FYCO1, G3MYK6, GRN, HTT, INSR, KCNQ1, KIDINS220, LAMP1, LAMP5, LGMN, LOC101904627, LOC101905399, LOC786363, MAGI2, MAP2K1, MAP2K2, MCOLN1, MON1B, MVB12B, NBR1, NEGR1, NOTCH3, NPC2, NSG1, NTRK1,
OSBPL1A, PARM1, PIK3R4, PLEKHM1, PSEN2, RASEF, RASGEF1B, RHOB, RILP, RMC1, RUBCN, SLA2, SLC11A1, SLC30A2, SLC30A3, SLC31A1, SLC31A2, SLC38A9, SMO, SNX14, SNX16, SPG11, SPPL2A, SQSTM1, SRC,
STX7, STX8, TCAP, TMEM25, TMEM9, UNC13D, UVRAG, VPS16, VPS29, VPS33A, VPS41, VPS4A

Genes annotated directly: is active in, IBA (7):
CLCN6, CLCN7, LOC787679, RNF148, SIGLEC1, TMEM192, TTPA

Genes annotated directly: located in, ISS; IEA (13):
VPS36, RAPGEF2, MTM1, BACE1, VIPAS39, TMEM230, WDR48, TICAM2, SLC30A4, RAB27B, LDLR, LAMTOR2, WASHC1

Genes annotated directly: located in, ISS (4):
GJA1 MICALL1 RAP1A VPS33B

Genes annotated directly: is active in, IBA | located in, IEA (7):
- ANKRD13A (ankyrin repeat domain 13A)
- CLN3 (CLN3 lysosomal/endosomal transmembrane protein, battenin)
- M6PR (mannose-6-phosphate receptor, cation dependent)
- ANKRD27 (ankyrin repeat domain 27)
- VPS35 (VPS35 retromer complex component)
- ANKRD13D (ankyrin repeat domain 13D)
- IGF2R (insulin like growth factor 2 receptor)

Genes annotated directly: is active in, IBA | located in, ISS (4):
RAB7A, TMEM59, NSG2, AP5M1

Further genes annotated to more specific terms (110):
ATP13A3, BOLA-DRA, RAB39A, PMEL, ABHD6, VPS37B, ENTREP1, WDR91, MR1, VPS28, A0ABI0NSB2, LOC112441543, LOC132345653, NPC1, BOLA-DQA2, BOLA-DOA, MVB12A, B2M, ATP10B, VTA1, E1BEZ9, SLC11A2, PIP4P2, STOML1, PLD1,
MARCHF8, SFTPB, STEAP3, A0A3Q1LT19, LOC512464, CCZ1, CD300LG, SPAAR, F1MY67, PIP4P1, MON1A, TSPAN15, CYB561A3, APOE, STX11, BLOC1S6, LAMTOR1, SORL1, UBXN6, PLD3, TPCN2, PIKFYVE, NEDD4L, BOLA-DRB2, VPS37C,
CL43, WDR81, EGFR, SLC1A1, SLC29A3, CL46, KCNK6, MYOF, CDIP1, LRAT, HGS, VPS4B, LITAFD, VOPP1, MBL1, RNF13, TPT1, VPS11, MBL2, LAPTM4B, CD63, CHMP4C, MITD1, SFTPA1, BOLA-DMB,
BOLA-DRB3, CHMP1B, G5E5G7, TMEM106B, VPS37D, ARL8B, LAMTOR3, ATP13A5, CD79A, ATP13A4, F1MUR8, G5E5T5, CHMP5, SNF8, VAMP8, CHMP4A, ARL8A, ECPAS, CHMP2B, LITAF, BOLA-DQB1, PRKAR1B, MREG, ARAP1, ZP2,
VAMP7, PRKAR1A, ATP13A2, SFTPD, NOTCH1, LRRK2, VTI1B, CHMP6, SLC39A14, LAPTM4A

GO term: late endosome
A prelysosomal endocytic organelle differentiated from early endosomes by lower lumenal pH and different protein composition. Late endosomes are more spherical than early endosomes and are mostly juxtanuclear, being concentrated near the microtubule organizing center.
Identifier: GO:0005770
Synonyms: prevacuolar compartment
Parent terms: is a endosome
Child terms with annotated genes: multivesicular body (47); late endosome membrane (126); Mon1-Ccz1 complex (4)
